mitochondrial nucleoid organization (GO:0090144)
Homo sapiens, miEAA, GO Annotations indirect mature

microRNAs (24):
- hsa-miR-1207-5p
- hsa-miR-193b-3p
- hsa-miR-25-3p
- hsa-miR-3127-5p
- hsa-miR-324-5p
- hsa-miR-3918
- hsa-miR-4270
- hsa-miR-4300
- hsa-miR-4436b-3p
- hsa-miR-4441
- hsa-miR-4632-5p
- hsa-miR-4763-3p
- hsa-miR-5591-5p
- hsa-miR-6515-3p
- hsa-miR-6721-5p
- hsa-miR-6726-5p
- hsa-miR-6735-5p
- hsa-miR-6754-5p
- hsa-miR-6821-3p
- hsa-miR-6879-5p
- hsa-miR-7843-5p
- hsa-miR-877-3p
- hsa-miR-920
- hsa-miR-92a-3p
